microRNA set: muscle cell differentiation (GO:0042692)
Species: Rattus norvegicus
Database: miEAA, GO Annotations indirect mature

microRNAs (3):
- rno-miR-145-5p
- rno-miR-290
- rno-miR-9a-5p
